Structure: Capaaaa
Species: Caenorhabditis elegans
Database: Alliance of Genome Resources curated wild-type expression
Description: Embryonic cell of pedigree Capaaaa.
Identifier: WBbt:0005954
Parent terms: is a body wall muscle cell from C lineage; is a embryonic cell; is a VLL muscle

Genes expressed here (2):
- hlh-1 (Myoblast determination protein 1 homolog): (Nematoda Life Stage, RNA in situ) PMID:7607073; (Nematoda Life Stage, immunohistochemistry) PMID:2175254
- pha-1 (F-box domain-containing protein;FTH domain-containing protein): (Nematoda Life Stage, in situ reporter) PMID:7607088
